Organism: Homo sapiens
Source: Harmonizome dataset DGIdb Drug Targets 2026
Set type: drug
Association: protein-drug associations by data aggregation and curation
Measurement: association by data aggregation

Genes (15):
- TUBA1C (tubulin alpha 1c)
- TUBB2B (tubulin beta 2B class IIb)
- TUBA3E (tubulin alpha 3e)
- TUBA3C (tubulin alpha 3c)
- TUBB4A (tubulin beta 4A class IVa)
- TUBA4A (tubulin alpha 4a)
- TUBB3 (tubulin beta 3 class III)
- TUBB6 (tubulin beta 6 class V)
- TUBB8 (tubulin beta 8 class VIII)
- TUBA1B (tubulin alpha 1b)
- TUBB4B (tubulin beta 4B class IVb)
- TUBA1A (tubulin alpha 1a)
- TUBB2A (tubulin beta 2A class IIa)
- TUBB1 (tubulin beta 1 class VI)
- TUBB (tubulin beta class I)

Gene set: DOCETAXEL
Link: https://dgidb.org/results?searchType=drug&searchTerms=DOCETAXEL
